behavioral fear response (GO:0001662)
Rattus norvegicus, miEAA, GO Annotations indirect mature

microRNAs (12):
- rno-let-7d-5p
- rno-miR-1-3p
- rno-miR-10b-5p
- rno-miR-124-3p
- rno-miR-132-3p
- rno-miR-134-5p
- rno-miR-15b-5p
- rno-miR-16-5p
- rno-miR-206-3p
- rno-miR-34a-5p
- rno-miR-376b-5p
- rno-miR-9a-5p
